vitamin K biosynthetic process
Drosophila melanogaster, Gene Ontology annotations

The chemical reactions and pathways resulting in the formation of any of the forms of vitamin K, quinone-derived vitamins which are involved in the synthesis of blood-clotting factors in mammals.

Identifier: GO:0042371
Synonyms: vitamin K anabolism; vitamin K biosynthesis; vitamin K formation; vitamin K synthesis
Parent terms: is a ketone biosynthetic process; is a fat-soluble vitamin biosynthetic process; is a vitamin K metabolic process
Aspect: biological process
Evidence codes: IBA biological aspect of ancestor

Genes annotated directly (1):
- heix (heixuedian): involved in, IBA
